# TEAD4 (TEA domain transcription factor 4) (part 2 of 8)

Organism: Homo sapiens
Source: GTRD 20.06
Method: at least one ChIP-seq meta-cluster of the factor in the promoter, -1000 to +100 bp from the transcription start site

Bound genes, continued:
ARMH3, ARMH4, ARNT, ARNT2, ARNT2-DT, ARPC1A, ARPC1B, ARPC2, ARPC3, ARPC4, ARPC4-TTLL3, ARPC5, ARPC5L, ARPIN, ARPIN-AP3S2, ARPP19, ARPP21, ARPP21-AS1, ARRB1, ARRB2, ARRDC1, ARRDC1-AS1, ARRDC2, ARRDC3, ARRDC3-AS1,
ARRDC4, ARSA, ARSB, ARSD, ARSF, ARSG, ARSI, ARSJ, ARSK, ARSL, ART1, ART3, ART4, ART5, ARTN, ARV1, ARVCF, ASAH1, ASAH2B, ASAP1, ASAP2, ASAP3, ASB1, ASB13, ASB15-AS1,
ASB16-AS1, ASB2, ASB6, ASB7, ASB8, ASB9, ASCC1, ASCC2, ASCC3, ASCL2, ASF1A, ASF1B, ASGR1, ASH1L, ASH2L, ASIC1, ASIC2, ASIC3, ASIC4, ASNS, ASNSD1, ASPH, ASPHD1, ASPM, ASPNAT,
ASPSCR1, ASRGL1, ASS1, ASTE1, ASTN1, ASTN2, ASXL1, ASXL2, ASXL3, ATAD1, ATAD2, ATAD2B, ATAD3A, ATAD3B, ATAD5, ATAT1, ATCAY, ATE1, ATF1, ATF2, ATF3, ATF4, ATF5, ATF6, ATF6-DT,
ATF6B, ATF7-NPFF, ATF7IP, ATF7IP2, ATG10, ATG101, ATG12, ATG13, ATG14, ATG16L1, ATG16L2, ATG2A, ATG2B, ATG3, ATG4A, ATG4B, ATG4C, ATG4D, ATG5, ATG7, ATG9A, ATG9B, ATIC, ATL1, ATL2,
ATL3, ATM, ATMIN, ATN1, ATOH1, ATOH8, ATOSA, ATOSB, ATOX1, ATP10A, ATP10A-DT, ATP10B, ATP10D, ATP11A, ATP11B, ATP11C, ATP13A1, ATP13A2, ATP13A3, ATP13A4, ATP13A5, ATP1A1, ATP1A1-AS1, ATP1B1, ATP1B2,
ATP1B3, ATP2A1, ATP2A1-AS1, ATP2A2, ATP2B1, ATP2B4, ATP2C1, ATP2C2, ATP4A, ATP5F1A, ATP5F1B, ATP5F1C, ATP5F1D, ATP5F1E, ATP5IF1, ATP5MC2, ATP5MC3, ATP5ME, ATP5MF, ATP5MF-PTCD1, ATP5MFP1, ATP5MG, ATP5MGP3, ATP5MJ, ATP5MK,
ATP5PB, ATP5PD, ATP5PF, ATP6AP1-DT, ATP6V0A1, ATP6V0A2, ATP6V0B, ATP6V0C, ATP6V0CP3, ATP6V0D1, ATP6V0D1-DT, ATP6V0E1, ATP6V0E1P1, ATP6V0E1P4, ATP6V0E2, ATP6V0E2-AS1, ATP6V1A, ATP6V1B1, ATP6V1B2, ATP6V1C1, ATP6V1D, ATP6V1E1, ATP6V1E2, ATP6V1F, ATP6V1FP1,
ATP6V1G1P5, ATP6V1G2, ATP6V1G2-DDX39B, ATP6V1H, ATP7A, ATP7B, ATP8A1, ATP8A2, ATP8B1, ATP8B1-AS1, ATP8B2, ATP8B3, ATP8B4, ATP9B, ATPAF1, ATPAF2, ATPSCKMT, ATR, ATRAID, ATRN, ATRNL1, ATRX, ATXN1, ATXN10, ATXN1L,
ATXN2, ATXN2-AS, ATXN2L, ATXN3, ATXN7, ATXN7L1, ATXN7L3, ATXN7L3B, AUH, AUNIP, AUP1, AURKA, AURKAIP1, AURKB, AUTS2, AVEN, AVL9, AVPI1, AVPR1B, AVPR1B-DT, AXDND1, AXIN1, AXIN2, AXL, AZGP1P1,
AZGP1P2, AZI2, AZIN1, AZIN2, B2M, B3GALNT1, B3GALNT2, B3GALT4, B3GALT5, B3GALT5-AS1, B3GALT6, B3GALT9, B3GAT3, B3GLCT, B3GNT2, B3GNT3, B3GNT4, B3GNT5, B4GALNT1, B4GALNT2, B4GALNT3, B4GALT1, B4GALT3, B4GALT4, B4GALT5,
B4GALT6, B4GALT7, B4GAT1, B4GAT1-DT, B9D1, B9D2, BAALC, BABAM1, BABAM2, BACC1, BACE1, BACE2, BACH2, BAD, BAG1, BAG2, BAG3, BAG4, BAG5, BAG6, BAHCC1, BAHD1, BAIAP2, BAIAP2-DT, BAIAP2L1,
BAIAP3, BAK1, BAMBI, BANCR, BANF1, BANK1, BANP, BAP1, BARD1, BARHL1, BARHL2, BARX2, BASP1, BASP1-AS1, BATF, BATF2, BATF3, BAX, BAZ1A, BAZ1A-AS1, BAZ1B, BAZ2A, BAZ2B, BBC3, BBIP1,
BBLN, BBOF1, BBOX1, BBOX1-AS1, BBS1, BBS10, BBS12, BBS2, BBS4, BBS5, BBS7, BBS7-DT, BBS9, BBX, BCAM, BCAN-AS2, BCAP29, BCAP31, BCAR1, BCAR3, BCAR4, BCAS1, BCAS2, BCAS3, BCAS4,
BCAT1, BCAT2, BCCIP, BCDIN3D, BCDIN3D-AS1, BCKDHA, BCKDHB, BCKDK, BCL10, BCL11A, BCL11B, BCL2, BCL2A1, BCL2L1, BCL2L1-AS1, BCL2L11, BCL2L12, BCL2L13, BCL2L14, BCL2L15, BCL2L2, BCL2L2-PABPN1, BCL3, BCL6, BCL6B,
BCL7A, BCL7B, BCL7C, BCL9, BCL9L, BCLAF1, BCO2, BCOR, BCORL1, BCR, BCRP2, BCS1L, BCYRN1, BDH1, BDH2, BDKRB1, BDKRB2, BDNF, BDNF-AS, BDP1, BEAN1, BEAN1-AS1, BECN1, BEGAIN, BEND3,
BEND6, BEND7, BEST1, BEST2, BEST3, BET1, BET1L, BEX1, BEX3, BEX4, BFAR, BFSP1, BFSP2, BFSP2-AS1, BGLAP, BGN, BHLHA15, BHLHE40, BHLHE40-AS1, BHLHE41, BICD1, BICD1-AS1, BICD2, BICDL1, BICDL2,
BICRA, BICRA-AS2, BICRAL, BIN1, BIN3, BIRC2, BIRC3, BIRC5, BIRC6, BIRC7, BISPR, BIVM, BKGD, BLACAT1, BLCAP, BLM, BLMH, BLNK, BLOC1S1, BLOC1S2, BLOC1S3, BLOC1S4, BLOC1S5, BLOC1S5-TXNDC5, BLOC1S6,
BLTP1, BLTP2, BLTP3A, BLTP3B, BLTP3B-DT, BLVRA, BLVRB, BLZF1, BMERB1, BMF, BMI1, BMP1, BMP2K, BMP2K-DT, BMP4, BMP6, BMP7, BMP8B, BMPER, BMPR1A, BMPR1B, BMPR2, BMS1, BMS1P4, BMS1P4-AGAP5,
BMX, BNC1, BNC2, BNC2-AS1, BNIP1, BNIP2, BNIP3, BNIP3L, BNIP3P1, BNIPL, BOC, BOD1, BOD1L1, BOLA1, BOLA2P3, BOLA3, BOLA3-DT, BOP1, BORA, BORCS5, BORCS7, BORCS8, BPHL, BPI, BPIFA4P,
BPIFB2, BPNT1, BPNT2, BPTF, BRAF, BRAP, BRAT1, BRCA1, BRCA2, BRD1, BRD10, BRD2, BRD3, BRD3OS, BRD4, BRD7, BRD8, BRD9, BRF1, BRF2, BRI3, BRI3BP, BRICD5, BRINP2, BRINP3,
BRINP3-DT, BRIP1, BRIX1, BRK1, BRME1, BRMS1, BRMS1L, BROX, BRPF1, BRPF3, BRSK1, BRSK2, BRWD1, BRWD3, BSCL2, BSDC1, BSG, BSN, BSN-DT, BSND, BST2, BSX, BTAF1, BTBD1, BTBD10,
BTBD16, BTBD18, BTBD19, BTBD2, BTBD3, BTBD6, BTBD7, BTBD9, BTC, BTD, BTF3, BTF3L4, BTG1, BTG2, BTG2-DT, BTG3, BTG3-AS1, BTG4, BTK, BTN2A1, BTN2A2, BTN2A3P, BTN3A1, BTN3A2, BTN3A3,
BTNL12P, BTNL8, BTRC, BUB1, BUB1B, BUB3, BUD13, BUD13-DT, BUD23, BUD31, BX284668.6, BX323046.1, BX470209.1, BX649601.1, BYSL, BZW1, BZW2, C10orf105, C10orf143, C10orf67, C10orf71, C10orf88, C10orf90, C10orf95-AS1, C11orf16,
C11orf21, C11orf24, C11orf52, C11orf58, C11orf65, C11orf68, C11orf71, C11orf86, C11orf91, C11orf96, C11orf97, C11orf98, C12orf42, C12orf43, C12orf56, C12orf57, C12orf60, C12orf75, C12orf75-AS1, C12orf76, C13orf46, C14orf119, C14orf180, C14orf93, C15orf40,
C15orf61, C15orf62, C16orf46, C16orf86, C16orf89, C16orf95, C16orf95-DT, C16orf96, C17orf100, C17orf113, C17orf114, C17orf58, C17orf67, C17orf75, C18orf32, C18orf54, C19orf12, C19orf25, C19orf33, C19orf38, C19orf44, C19orf47, C19orf48P, C19orf53, C19orf73,
C19orf81, C19orf85, C1D, C1GALT1, C1GALT1C1, C1orf105, C1orf116, C1orf122, C1orf159, C1orf167, C1orf174, C1orf185, C1orf198, C1orf21, C1orf21-DT, C1orf216, C1orf220, C1orf35, C1orf52, C1orf53, C1orf87, C1QA, C1QBP, C1QL4, C1QTNF1,
C1QTNF1-AS1, C1QTNF2, C1QTNF6, C1QTNF9, C1R, C1RL, C1RL-AS1, C1S, C2, C20orf141, C20orf203, C20orf96, C21orf58, C21orf91, C22orf23, C22orf31, C22orf39, C22orf46P, C2CD2, C2CD2L, C2CD3, C2CD4A, C2CD4D, C2CD5, C2orf15,
C2orf42, C2orf68, C2orf69, C2orf72, C2orf76, C2orf78, C2orf80, C2orf92, C3, C3AR1, C3orf18, C3orf38, C3orf49, C3orf52, C3orf70, C3orf80, C3orf86P, C3P1, C4BPA, C4BPB, C4orf33, C4orf36, C4orf51, C4orf54, C5AR1,
C5AR2, C5orf15, C5orf24, C5orf34, C5orf46, C5orf47, C5orf63, C6orf118, C6orf120, C6orf132, C6orf141, C6orf15, C6orf47, C6orf52, C6orf58, C6orf62, C6orf89, C7, C7orf25, C8A, C8B, C8G, C8orf33, C8orf34-AS1, C8orf48,
C8orf58, C8orf76, C8orf82, C8orf88, C9, C9orf152, C9orf163, C9orf40, C9orf43, C9orf47, C9orf78, C9orf85, CA1, CA10, CA11, CA12, CA13, CA14, CA15P1, CA2, CA3, CA4, CA5B, CA5BP1, CA8,
CAAP1, CAB39, CAB39L, CABIN1, CABLES1, CABLES2, CABP1, CABP1-DT, CACFD1, CACHD1, CACNA1A, CACNA1C-IT2, CACNA1D, CACNA1G, CACNA1G-AS1, CACNA1H, CACNA2D1, CACNA2D4, CACNB1, CACNB2, CACNB3, CACNB4, CACNG2, CACNG4, CACNG5,
CACTIN, CACTIN-AS1, CACUL1, CACYBP, CAD, CADM1, CADM1-AS1, CADM2, CADPS, CADPS2, CAGE1, CALB1, CALCA, CALCB, CALCOCO1, CALCOCO2, CALCR, CALCRL, CALD1, CALHM4, CALHM5, CALHM6, CALM1, CALM2, CALM3,
CALML4, CALN1, CALR, CALR3, CALU, CALY, CAMK1, CAMK1D, CAMK1G, CAMK2A, CAMK2D, CAMK2G, CAMK2N1, CAMK2N2, CAMK4, CAMKK1, CAMKK2, CAMKMT, CAMLG, CAMSAP1, CAMSAP2, CAMTA1, CAMTA2, CAND1, CAND2,
CANT1, CANX, CAP1, CAP1P2, CAP2, CAPG, CAPN1, CAPN1-AS1, CAPN10, CAPN10-DT, CAPN12, CAPN14, CAPN2, CAPN5, CAPN6, CAPN7, CAPN8, CAPNS1, CAPRIN1, CAPRIN2, CAPS, CAPS2, CAPZA1, CAPZA2, CAPZB,
CARD10, CARD11, CARD14, CARD19, CARD8, CARD8-AS1, CARD9, CARF, CARHSP1, CARHSP1-DT, CARM1, CARMIL1, CARMIL2, CARNMT1, CARS1, CARS2, CASC11, CASC18, CASC2, CASC3, CASD1, CASK, CASKIN2, CASP1, CASP10,
CASP2, CASP3, CASP4, CASP4LP, CASP7, CASP8, CASP9, CASQ1, CASR, CASS4, CAST, CASTOR1, CASTOR3P, CASZ1, CAT, CATIP, CATSPER1, CATSPER2P1, CATSPER4, CATSPERD, CATSPERE, CATSPERG, CATSPERQ, CATSPERT, CAV1,
CAV2, CAV2-DT, CAV3, CAVIN1, CAVIN2, CAVIN3, CBARP, CBFA2T2, CBFA2T3, CBFB, CBL, CBLB, CBLL1, CBLL1-AS1, CBLN1, CBLN3, CBR3-AS1, CBR4, CBX1, CBX2, CBX3, CBX3P2, CBX4, CBX5, CBX6,
CBX7, CBX8, CC2D1A, CC2D1B, CC2D2A, CC2D2B, CCAR1, CCAR2, CCBE1, CCDC102B, CCDC106, CCDC107, CCDC110, CCDC112, CCDC116, CCDC117, CCDC12, CCDC121, CCDC122, CCDC124, CCDC125, CCDC126, CCDC127, CCDC13, CCDC136,
CCDC137, CCDC137P1, CCDC138, CCDC14, CCDC140, CCDC141, CCDC142, CCDC146, CCDC148, CCDC149, CCDC15, CCDC150, CCDC152, CCDC157, CCDC159, CCDC162P, CCDC163, CCDC169, CCDC169-SOHLH2, CCDC17, CCDC170, CCDC171, CCDC174, CCDC175, CCDC181,
CCDC183, CCDC184, CCDC186, CCDC190, CCDC191, CCDC192, CCDC194, CCDC196, CCDC22, CCDC24, CCDC25, CCDC28A, CCDC28A-AS1, CCDC28B, CCDC3, CCDC30, CCDC32, CCDC33, CCDC34, CCDC38, CCDC39-AS1, CCDC43, CCDC47, CCDC50, CCDC51,
CCDC57, CCDC59, CCDC6, CCDC60, CCDC61, CCDC63, CCDC66, CCDC69, CCDC7, CCDC70, CCDC71L, CCDC74A, CCDC74B, CCDC77, CCDC78, CCDC8, CCDC80, CCDC81, CCDC82, CCDC83, CCDC85A, CCDC85C, CCDC86, CCDC86P2, CCDC87,
CCDC88A, CCDC88B, CCDC88C, CCDC88C-DT, CCDC89, CCDC9, CCDC90B, CCDC91, CCDC92, CCDC92B, CCDC93, CCDC97, CCDC9B, CCER1, CCHCR1, CCK, CCKAR, CCKBR, CCL17, CCL2, CCL20, CCL24, CCL26, CCL27, CCL28,
CCM2, CCN1, CCN2, CCN5, CCNA1, CCNA2, CCNB1, CCNB1IP1, CCNB2, CCNB3, CCNC, CCND1, CCND2, CCND3, CCNDBP1, CCNE1, CCNE2, CCNG1, CCNG2, CCNH, CCNI, CCNI2, CCNJ, CCNJL, CCNK,
CCNL1, CCNL2, CCNO, CCNO-DT, CCNP, CCNQ, CCNT1, CCNT2, CCNY, CCNYL1, CCNYL2, CCP110, CCPG1, CCR1, CCR10, CCR2, CCR3, CCR4, CCR5AS, CCRL2, CCS, CCSAP, CCSER1, CCSER2, CCT2,
CCT3, CCT4, CCT5, CCT6A, CCT6B, CCT6P1, CCT6P3, CCT7, CCT7P2, CCT8, CCZ1, CCZ1B, CCZ1P1, CD101-AS1, CD109, CD109-AS1, CD151, CD163L1, CD164, CD207, CD22, CD226, CD24, CD248, CD27-AS1,
CD274, CD276, CD2AP, CD2BP2, CD300LB, CD300LG, CD302, CD320, CD33, CD34, CD36, CD37, CD3D, CD4, CD40, CD44, CD44-DT, CD46, CD47, CD48, CD52, CD53, CD55, CD58, CD59,
CD63, CD63-AS1, CD68, CD69, CD70, CD72, CD74, CD81, CD82, CD83, CD8A, CD9, CD96, CD99, CD99L2, CD99P1, CDAN1, CDC123, CDC14A, CDC14B, CDC16, CDC20, CDC20-DT, CDC20B, CDC23,
CDC25A, CDC25B, CDC25C, CDC26, CDC27, CDC37, CDC37L1, CDC37L1-DT, CDC40, CDC42, CDC42BPA, CDC42BPB, CDC42BPG, CDC42EP1, CDC42EP2, CDC42EP3, CDC42EP4, CDC42EP5, CDC42P1, CDC42SE1, CDC42SE2, CDC45, CDC50A, CDC5L, CDC6,
CDC73, CDCA2, CDCA4, CDCA5, CDCA7, CDCA7L, CDCP1, CDCP2, CDH1, CDH10, CDH11, CDH12, CDH13-AS2, CDH15, CDH18, CDH2, CDH20, CDH22, CDH23, CDH23-AS1, CDH24, CDH26, CDH3, CDH3-AS1, CDH7,
CDH8, CDHR1, CDHR2, CDHR3, CDIN1, CDIP1, CDIPT, CDIPTOSP, CDK1, CDK10, CDK11A, CDK11B, CDK12, CDK13, CDK14, CDK15, CDK16, CDK17, CDK18, CDK19, CDK2, CDK20, CDK2AP1, CDK3, CDK4,
CDK5, CDK5R1, CDK5RAP1, CDK5RAP2, CDK5RAP3, CDK6, CDK6-AS1, CDK7, CDK8, CDK9, CDKAL1, CDKL1, CDKL2, CDKL3, CDKL4, CDKL5, CDKN1A, CDKN1B, CDKN1C, CDKN2A, CDKN2AIP, CDKN2B, CDKN2B-AS1, CDKN2C, CDKN2D,
CDKN3, CDNF, CDO1, CDON, CDPF1, CDR2, CDR2-DT, CDR2L, CDRT15P3, CDS1, CDS2, CDT1, CDV3, CDX2, CDYL, CDYL-AS1, CEACAM1, CEACAM16-AS1, CEACAM19, CEACAM22P, CEACAM6, CEACAM7, CEACAMP10, CEBPA, CEBPA-DT,
CEBPB-AS1, CEBPG, CEBPZ, CEBPZOS, CECR2, CELA2A, CELA2B, CELF1, CELF2, CELF3, CELF4, CELF6, CELSR1, CELSR3, CEMIP, CEMIP2, CEMP1, CENATAC, CEND1, CENPA, CENPB, CENPBD1P, CENPC, CENPE, CENPF,
CENPH, CENPI, CENPK, CENPL, CENPM, CENPN, CENPO, CENPP, CENPQ, CENPS, CENPS-CORT, CENPT, CENPU, CENPV, CENPW, CENPX, CEP104, CEP112, CEP120, CEP126, CEP128, CEP131, CEP135, CEP15, CEP152,
CEP162, CEP164, CEP164P1, CEP170, CEP170B, CEP19, CEP192, CEP192P1, CEP20, CEP250, CEP290, CEP295, CEP350, CEP43, CEP44, CEP55, CEP57, CEP57L1, CEP63, CEP68, CEP70, CEP72, CEP76, CEP78, CEP83,
CEP83-DT, CEP85, CEP85L, CEP95, CEP97, CEPT1, CER1, CERCAM, CERKL, CERS1, CERS2, CERS3, CERS4, CERS5, CERS6, CERT1, CES3, CETN3, CETN3-AS1, CFAP100, CFAP100-DT, CFAP119, CFAP157, CFAP161, CFAP20,
CFAP206, CFAP20DC, CFAP210, CFAP221, CFAP251, CFAP276, CFAP298, CFAP298-TCP10L, CFAP299, CFAP300, CFAP36, CFAP410, CFAP418, CFAP418-AS1, CFAP43, CFAP44, CFAP45, CFAP52, CFAP54, CFAP58, CFAP58-DT, CFAP61, CFAP65, CFAP65-AS1, CFAP68,
CFAP69, CFAP73, CFAP74, CFAP77, CFAP90, CFAP91, CFAP96, CFAP97, CFAP97D1, CFAP99, CFB, CFDP1, CFH, CFHR4, CFI, CFL1, CFL1P1, CFL1P8, CFL2, CFLAR, CFLAR-AS1, CFP, CGB1, CGB2, CGB7,
CGGBP1, CGN, CGNL1, CGREF1, CGRRF1, CHAC1, CHAC2, CHAF1A, CHAF1B, CHAMP1, CHAT, CHCHD1, CHCHD10, CHCHD2, CHCHD2P1, CHCHD3, CHCHD4, CHCHD5, CHCHD6, CHCHD7, CHCT1, CHD1, CHD1L, CHD2, CHD3,
CHD4, CHD6, CHD7, CHD8, CHD9, CHDH, CHEK1, CHEK2, CHERP, CHFR, CHI3L2, CHIAP1, CHIC2, CHID1, CHILL1, CHIT1, CHKA, CHKB, CHKB-CPT1B, CHKB-DT, CHLSN, CHM, CHML, CHMP1A, CHMP1AP1,
CHMP1B, CHMP1B2P, CHMP2A, CHMP3, CHMP4B, CHMP4C, CHMP5, CHMP6, CHMP7, CHN1, CHN2, CHODL, CHP1, CHPF, CHPF2, CHPT1, CHRAC1, CHRD, CHRDL2, CHRM1, CHRM1-AS1, CHRM3, CHRM3-AS2, CHRNA1, CHRNA2,
CHRNA3, CHRNA4, CHRNA5, CHRNA7, CHRNB1, CHRNB4, CHST10, CHST11, CHST12, CHST13, CHST15, CHST3, CHST8, CHST9, CHSY1, CHSY3, CHTF18, CHTF8, CHTOP, CHUK, CHURC1, CHURC1-FNTB, CIAO1, CIAO2A, CIAO3,
CIAPIN1, CIART, CIB1, CIB2, CIB4, CIBAR1, CIBAR1-DT, CIC, CIDECP1, CILK1, CILP, CIMAP1B, CIMAP3, CIMIP2C, CIMIP4, CIMIP5, CIMIP6, CINP, CIP2A, CIPC, CIRBP, CIROZ, CIRSR, CISD1, CISD2,
CISD3, CISH, CIT, CITED1, CITED2, CITED4, CIZ1, CKAP2, CKAP2-DT, CKAP2L, CKAP5, CKB, CKLF, CKLF-CMTM1, CKMT2, CKMT2-AS1, CKS1B, CKS2, CLASP1, CLASP2, CLBA1, CLCA1, CLCC1, CLCF1, CLCN2,
CLCN3, CLCN4, CLCN5, CLCN6, CLCN7, CLCNKA, CLDN1, CLDN12, CLDN14, CLDN14-AS1, CLDN16, CLDN19, CLDN2, CLDN22, CLDN23, CLDN3, CLDN4, CLDN6, CLDN7, CLDN8, CLDND1, CLDND1-AS1, CLDND2, CLEC16A, CLEC1A,
CLEC20A, CLEC2D, CLEC3A, CLEC4GP1, CLEC4OP, CLEC9A, CLGN, CLHC1, CLIC1, CLIC2, CLIC3, CLIC4, CLIC5, CLINT1, CLIP1, CLIP2, CLIP4, CLK1, CLK2, CLK3, CLK4, CLMAT3, CLMB, CLMN, CLMP,
CLN3, CLN5, CLN6, CLN8, CLN8-AS1, CLNK, CLNS1A, CLOCK, CLP1, CLPB, CLPP, CLPSL1, CLPSL2, CLPTM1, CLPTM1L, CLPX, CLSPN, CLSTN1, CLSTN2-AS1, CLSTN3, CLTB, CLTC, CLTCL1, CLU, CLUH,
CLUL1, CLVS1, CLVS2, CLYBL, CMAHP, CMAS, CMC1, CMC2, CMC4, CMIP, CMKLR2, CMPK2, CMTM2, CMTM3, CMTM4, CMTM5, CMTM7, CMTM8, CMTR1, CMTR2, CNBD2, CNBP, CNDP2, CNEP1R1, CNGA1,
CNGA3, CNGA4, CNIH1, CNIH2, CNIH3, CNIH4, CNKSR1, CNKSR2, CNKSR3, CNMD, CNN1, CNN2, CNN3, CNNM2, CNNM3, CNNM4, CNOT1, CNOT10, CNOT11, CNOT12, CNOT2, CNOT3, CNOT4, CNOT6, CNOT7,
CNOT8, CNOT9, CNP, CNPPD1, CNPY2, CNPY3, CNPY4, CNRIP1, CNTD1, CNTF, CNTFR-AS1, CNTLN, CNTN1, CNTN3, CNTN4, CNTN6, CNTNAP1, CNTNAP2, CNTNAP5, CNTNAP5-DT, CNTRL, CNTROB, COA1, COA3, COA4,
COA5, COA6, COA6-AS1, COA7, COA8, COASY, COBL, COBLL1, COCH, COG1, COG2, COG3, COG4, COG5, COG6, COG8, COIL, COL11A2, COL12A1, COL14A1, COL15A1, COL16A1, COL18A1, COL18A1-AS2, COL19A1,
COL1A1, COL1A2, COL21A1, COL23A1, COL25A1, COL25A1-DT, COL27A1, COL28A1, COL2A1, COL3A1, COL4A1, COL4A2, COL4A3, COL4A4, COL4A5, COL4A6, COL5A1, COL6A1, COL6A3, COL6A4P1, COL6A5, COL7A1, COL8A1, COL9A1, COL9A2,
COL9A3, COLEC10, COLEC11, COLGALT1, COLQ, COMMD1, COMMD10, COMMD2, COMMD3, COMMD3-BMI1, COMMD4, COMMD5, COMMD6, COMMD7, COMMD8, COMMD9, COMT, COMTD1, COP1, COPA, COPB1, COPB2, COPB2-DT, COPE, COPG1,
COPG2, COPS2, COPS3, COPS4, COPS5, COPS6, COPS7A, COPS7B, COPS8, COPS8-DT, COPS9, COPZ1, COPZ2, COQ10B, COQ2, COQ3, COQ4, COQ5, COQ6, COQ7, COQ7-DT, COQ8A, COQ8B, COQ9, CORIN,
CORO1A, CORO1B, CORO1C, CORO2A, CORO2B, CORO6, CORO7, CORO7-PAM16, COSMOC, COTL1, COX11, COX14, COX15, COX16, COX17, COX18, COX19, COX20, COX4I1, COX5A, COX5B, COX6A1, COX6B1, COX6B1P6, COX6B1P7,
COX6B2, COX6C, COX6CP5, COX7A2, COX7A2L, COX7B, COX7B2, COX7C, COX8A, COX8CP1, COXFA4, COXFA4L2, COXFA4L3, CP, CPA3, CPA4, CPAMD8, CPAP, CPB2, CPD, CPE, CPEB1, CPEB1-AS1, CPEB2, CPEB2-DT,
CPEB3, CPEB4, CPED1, CPLANE2, CPLX1, CPLX2, CPM, CPN2, CPNE1, CPNE2, CPNE3, CPNE4, CPNE7, CPNE8, CPNE9, CPOX, CPPED1, CPQ, CPS1, CPSF1, CPSF2, CPSF3, CPSF4, CPSF4L, CPSF6,
CPSF7, CPT1A, CPT1B, CPT1C, CPT2, CPTP, CPVL, CPXM1, CPZ, CR1, CR2, CRABP1, CRABP2, CRACD, CRACDL, CRACR2B, CRADD, CRAMP1, CRAT, CRB1, CRB2, CRBN, CRCP, CRCT1, CREB1,
CREB3, CREB3L1, CREB3L2, CREB3L3, CREB3L4, CREB5, CREBBP, CREBL2, CREBRF, CREBZF, CREG1, CREG2, CRELD1, CRELD2, CREM, CRHR1, CRHR2, CRIM1, CRIM1-DT, CRIP2, CRIP3, CRIPT, CRIPTO, CRISP3, CRISPLD1,
CRISPLD2, CRK, CRKL, CRLF1, CRLF3, CRLS1, CRNKL1, CROCC, CROCC2, CROCCP2, CROCCP3, CROT, CRPPA, CRPPA-AS1, CRTAC1, CRTAM, CRTAP, CRTC1, CRTC2, CRTC3, CRX, CRY1, CRY2, CRYAB, CRYBA2,
CRYBB2P1, CRYBG1, CRYBG2, CRYBG3, CRYGC, CRYGEP, CRYGN, CRYGS, CRYM, CRYZ, CRYZL1, CRYZL2P, CRYZL2P-SEC16B, CS, CSAD, CSDC2, CSDE1, CSE1L, CSE1L-DT, CSF1, CSF1R, CSF2, CSF2RA, CSF2RB, CSF3,
CSF3R, CSGALNACT1, CSGALNACT1-AS1, CSGALNACT2, CSGALNACT2-DT, CSH2, CSHL1, CSK, CSKMT, CSMD1, CSMD2, CSMD3, CSNK1A1, CSNK1A1P1, CSNK1D, CSNK1E, CSNK1G1, CSNK1G2, CSNK1G3, CSNK2A1, CSNK2B, CSPP1, CSRNP1, CSRNP2, CSRNP3,
CSRP1, CSRP1-AS1, CSRP2, CST3, CST5, CST6, CST9LP2, CSTB, CSTF1, CSTF2, CSTF2T, CSTF3, CSTF3-DT, CSTPP1, CT45A10, CT62, CT66, CT69, CT70, CTAGE1, CTAGE14P, CTAGE7P, CTB-1I21.1, CTB-30L5.1, CTBP1,
CTBP1-DT, CTBP2, CTBS, CTCF, CTCFL, CTDNEP1, CTDP1, CTDP1-DT, CTDSP1, CTDSP2, CTDSPL, CTDSPL2, CTF1, CTH, CTHRC1, CTIF, CTNNA1, CTNNA1-AS1, CTNNA2, CTNNAL1, CTNNB1, CTNNBIP1, CTNNBL1, CTNND1, CTNND2,
CTNS, CTPS1, CTR9, CTRL, CTSA, CTSB, CTSC, CTSD, CTSE, CTSF, CTSH, CTSL, CTSS, CTSV, CTSZ, CTTN, CTTNBP2, CTTNBP2NL, CTU1, CTU2, CTXN2, CU104787.1, CUEDC1, CUEDC2, CUL1,
CUL2, CUL3, CUL4A, CUL4B, CUL5, CUL7, CUL9, CUTA, CUTC, CUX1, CUX2, CWC15, CWC22, CWC25, CWC27, CWF19L1, CWF19L2, CWH43, CXADR, CXCL1, CXCL11, CXCL12, CXCL16, CXCL17, CXCL2,
CXCL3, CXCL6, CXCL8, CXCL9, CXCR2, CXCR4, CXCR6, CXorf58, CXXC1, CXXC1P1, CXXC4, CXXC4-AS1, CXXC5, CXXC5-AS1, CYB561, CYB561A3, CYB561D1, CYB5A, CYB5B, CYB5D1, CYB5D2, CYB5R2, CYB5R3, CYB5R4, CYB5R5,
CYBA, CYBC1, CYBRD1, CYC1, CYCS, CYFIP1, CYFIP2, CYGB, CYLD, CYLD-AS1, CYP11A1, CYP19A1, CYP1B1, CYP1B1-AS1, CYP1D1P, CYP20A1, CYP24A1, CYP26A1, CYP26B1, CYP27A1, CYP27B1, CYP2D6, CYP2E1, CYP2J2, CYP2R1,
CYP2S1, CYP2U1, CYP2W1, CYP39A1, CYP3A43, CYP46A1, CYP4A11, CYP4B1, CYP4F3, CYP4F8, CYP4V2, CYP4X1, CYP4Z2P, CYP51A1, CYP51A1-AS1, CYP7B1, CYREN, CYRIB, CYSLTR2, CYSRT1, CYSTM1, CYTH1, CYTH2, CYTH3, CYTIP,
CYTOR, CYYR1-AS1, CZIB, CZIB-DT, D21S2088E, D2HGDH, DAAM1, DAB1, DAB2, DAB2IP, DACH1, DACT3, DACT3-AS1, DAD1, DAG1, DAGLA, DAGLB, DALRD3, DANCR, DAP, DAP-DT, DAP3, DAPK1, DAPK2, DAPK3,
DAPL1, DAPP1, DARS1, DARS1-AS1, DARS2, DAW1, DAXX, DAZAP1, DAZAP2, DAZL, DBF4, DBF4B, DBH, DBI, DBIL5P, DBN1, DBNDD1, DBNDD2, DBNL, DBP, DBR1, DBT, DBX1, DCAF1, DCAF10,
DCAF11, DCAF12, DCAF13, DCAF15, DCAF16, DCAF17, DCAF4, DCAF5, DCAF6, DCAF7, DCAF8, DCAF8-DT, DCAKD, DCBLD1, DCBLD2, DCC, DCDC1, DCDC2, DCK, DCLK1, DCLK2, DCLRE1A, DCLRE1B, DCN, DCP1A,
DCP1B, DCP2, DCPH1, DCPS, DCST1-AS1, DCST2, DCTD, DCTN1, DCTN2, DCTN4, DCTN5, DCTN6, DCTN6-DT, DCTPP1, DCUN1D1, DCUN1D2, DCUN1D3, DCUN1D4, DCUN1D5, DCX, DCXR, DCXR-DT, DDA1, DDAH1, DDAH2,
DDB1, DDB2, DDC, DDC-AS1, DDHD1, DDHD1-DT, DDHD2, DDI2, DDIAS, DDIT3, DDIT4, DDIT4-AS1, DDIT4L-AS1, DDOST, DDR1, DDR2, DDRGK1, DDT, DDX1, DDX10, DDX11, DDX11-AS1, DDX11L10, DDX11L5, DDX17,
DDX18, DDX19A, DDX19A-DT, DDX19B, DDX20, DDX21, DDX23, DDX24, DDX25, DDX27, DDX31, DDX39A, DDX39B, DDX39B-AS1, DDX39BP2, DDX3X, DDX41, DDX42, DDX43P2, DDX46, DDX47, DDX49, DDX5, DDX50, DDX51,
DDX52, DDX53, DDX54, DDX55, DDX56, DDX59, DDX59-AS1, DDX6, DDX60, DDX60L, DEAF1, DECR1, DECR2, DEDD, DEDD2, DEF6, DEF8, DEFB121, DEFB124, DEFB130A, DEFB130C, DEFB132, DEGS1, DEGS2, DEK,
DELE1, DELEC1, DEMA1, DENND10, DENND11, DENND1A, DENND1B, DENND2A, DENND2B, DENND2C, DENND3, DENND3-AS1, DENND4A, DENND4B, DENND4C, DENND5A, DENND5B, DENND6A, DENND6A-DT, DENND6B, DENR, DENRP4, DEPDC1, DEPDC1-AS2, DEPDC1B,
DEPDC4, DEPDC5, DEPDC7, DEPP1, DEPTOR, DERA, DERL1, DERL2, DERL3, DES, DESI1, DESI2, DET1, DEXI, DFFA, DFFB, DGAT1, DGAT2, DGAT2L7P, DGCR11, DGCR2, DGCR5-1, DGCR6L, DGCR8, DGKA,
DGKB, DGKD, DGKE, DGKG, DGKH, DGKI, DGKQ, DGKZ, DGLUCY, DGUOK, DHCR24, DHCR7, DHDDS, DHFR, DHFR2, DHH-AS1, DHODH, DHPS, DHRS12, DHRS13, DHRS2, DHRS3, DHRS4, DHRS4-AS1, DHRS4L2,
DHRS7, DHRS7B, DHRS9, DHTKD1, DHX15, DHX16, DHX29, DHX30, DHX32, DHX33, DHX34, DHX35, DHX36, DHX38, DHX40, DHX57, DHX58, DHX8, DHX9, DIABLO, DIAPH1, DIAPH1-AS1, DIAPH3, DIAPH3-AS1, DICER1,
DICER1-AS1, DIDO1, DIMT1P1, DIO1, DIO2, DIP2A, DIP2A-IT1, DIP2B, DIP2C, DIP2C-AS1, DIPK1A, DIPK1B, DIPK2A, DIRAS2, DIRC3, DIS3, DIS3L, DIS3L2, DISC1, DISP1, DISP2, DISP3, DIXDC1, DKC1, DKFZP434A062,
DKK1, DKK2, DKK2-AS2, DKK3, DKKL1, DLAT, DLC1, DLD, DLEU2, DLG1, DLG1-AS1, DLG2, DLG3, DLG4, DLG5, DLGAP1, DLGAP1-AS6, DLGAP2, DLGAP3, DLGAP4, DLGAP4-AS1, DLGAP5, DLL1, DLL3, DLL4,
DLST, DLX2, DLX2-DT, DLX3, DLX4, DLX5, DLX6, DMAC2, DMAC2L, DMAP1, DMBX1, DMC1, DMD, DMGDH, DMKN, DMP1-AS1, DMPK, DMRT1, DMRT2, DMRTC2, DMTF1, DMTF1-AS1, DMTN, DMWD, DMXL1,
DMXL2, DNA2, DNAAF1, DNAAF10, DNAAF11, DNAAF19, DNAAF3, DNAAF4, DNAAF4-CCPG1, DNAAF5, DNAAF6, DNAAF8, DNAAF9, DNAH1, DNAH11, DNAH12, DNAH14, DNAH17, DNAH2, DNAH3, DNAH6, DNAH7, DNAH9, DNAI1, DNAI4,
DNAI7, DNAJA1, DNAJA2, DNAJA2-DT, DNAJA3, DNAJA4, DNAJB1, DNAJB11, DNAJB12, DNAJB13, DNAJB14, DNAJB2, DNAJB4, DNAJB5, DNAJB5-DT, DNAJB6, DNAJB9, DNAJC1, DNAJC10, DNAJC11, DNAJC12, DNAJC14, DNAJC16, DNAJC17, DNAJC18,
DNAJC19, DNAJC2, DNAJC24, DNAJC25, DNAJC25-GNG10, DNAJC27-AS1, DNAJC28, DNAJC3, DNAJC3-DT, DNAJC30, DNAJC4, DNAJC5, DNAJC5B, DNAJC6, DNAJC7, DNAJC9-AS1, DNAL1, DNASE1, DNASE1L1, DNASE1L3, DNASE2, DNASE2B, DNER, DNHD1, DNLZ,
DNM1, DNM1L, DNM2, DNM3, DNMBP, DNMT1, DNMT3A, DNMT3B, DNPEP, DNPH1, DNTTIP2, DOC2A, DOCK1, DOCK10, DOCK11, DOCK2, DOCK4, DOCK5, DOCK6, DOCK7, DOCK7-DT, DOCK8, DOCK9, DOHH, DOK1,
DOK3, DOK4, DOK5, DOK7, DOLK, DOLPP1, DONSON, DOP1A, DOP1B, DOT1L, DPAGT1, DPCD, DPEP1, DPEP2, DPEP3, DPF1, DPF2, DPF3, DPH1, DPH3, DPH5, DPH5-DT, DPH6, DPH6-DT, DPH7,
DPM1, DPM3, DPP10, DPP10-AS1, DPP3, DPP4, DPP6, DPP7, DPP8, DPP9, DPPA2, DPPA4, DPY19L1, DPY19L2, DPY19L2P1, DPY19L2P2, DPY19L2P3, DPY19L3, DPY19L4, DPY30, DPYD, DPYD-AS1, DPYS, DPYSL2, DPYSL3,
DPYSL5, DQX1, DR1, DRAM1, DRAM2, DRAP1, DRAXIN, DRC1, DRC11, DRC12, DRC2, DRC3, DRC4, DRC5, DRC7, DRC8, DRC9, DRD2, DRD3, DRD4, DRG1, DRG2, DRGX, DROSHA, DSC2,
DSC3, DSCAM, DSCAM-AS1, DSCAML1, DSCC1, DSCR9, DSE, DSEL-AS1, DSG2, DSN1, DSP, DSP-AS1, DSPP, DST, DSTN, DSTYK, DTD1, DTD2, DTHD1, DTL, DTNA, DTNA-AS1, DTNB, DTNBP1, DTWD1,
DTWD2, DTX3, DTX3L, DTX4, DTYMK, DUBR, DUOX1, DUOX2, DUS1L, DUS2, DUS3L, DUSP1, DUSP10, DUSP11, DUSP12, DUSP14, DUSP16, DUSP18, DUSP19, DUSP2, DUSP22, DUSP23, DUSP26, DUSP28, DUSP29,
DUSP3, DUSP4, DUSP5, DUSP6, DUSP7, DUSP8, DUT, DUT-AS1, DUX4L26, DUXA, DUXAP11, DVL1, DVL2, DVL3, DXO, DYM, DYNC1H1, DYNC1I2, DYNC1LI1, DYNC1LI2, DYNC1LI2-DT, DYNC2H1, DYNC2I1, DYNC2I2, DYNC2LI1,
DYNLL1, DYNLL2, DYNLL2-DT, DYNLRB1, DYNLRB2, DYNLT1, DYNLT2, DYNLT2B, DYNLT4, DYRK1A, DYRK1B, DYRK2, DYRK3, DYRK3-AS1, DYRK4, DYSF, DZANK1, DZIP1, DZIP1L, DZIP3, E2F2, E2F3, E2F4, E2F5, E2F6,
E2F7, E2F8, E4F1, EAF1, EAF2, EAPP, EARS2, EBAG9, EBF1, EBF4, EBLN3P, EBNA1BP2, ECD, ECE1, ECE2, ECEL1, ECH1, ECHDC1, ECHDC2, ECHDC3, ECI1, ECI2, ECI2-DT, ECPAS, ECSCR,
ECSIT, ECT2, EDA2R, EDAR, EDARADD, EDC3, EDC4, EDEM1, EDEM2, EDEM3, EDF1, EDIL3, EDIL3-DT, EDN1, EDNRA, EDRF1, EDRF1-DT, EEA1, EED, EEF1A1, EEF1A1P23, EEF1A1P25, EEF1A1P34, EEF1A1P45, EEF1A2,
EEF1AKMT1, EEF1AKMT2, EEF1AKMT3, EEF1B2, EEF1D, EEF1DP5, EEF1DP7, EEF1E1, EEF1GP3, EEF2, EEF2K, EEF2KMT, EEFSEC, EEIG1, EEIG2, EEPD1, EFCAB10, EFCAB11, EFCAB13, EFCAB14-AS1, EFCAB5, EFCAB7, EFCAB8, EFCC1, EFEMP1,
EFEMP2, EFHB, EFHC1, EFHD1, EFHD2, EFL1, EFNA1, EFNA3, EFNA4, EFNA4-EFNA3, EFNA5, EFNB1, EFNB3, EFR3A, EFR3B, EFTUD2, EGF, EGFL7, EGFL8, EGFLAM, EGFLAM-AS2, EGFLAM-AS4, EGFLAM-AS5, EGFR, EGILA,
EGLN2, EGLN3, EGOT, EGR2, EGR3, EGR4, EHBP1, EHBP1-AS1, EHBP1L1, EHD1, EHD2, EHD3, EHD4, EHF, EHHADH, EHMT1, EHMT2, EI24, EID1, EID2B, EIF1, EIF1AD, EIF1AX, EIF1B, EIF2A,
EIF2AK2, EIF2AK3-DT, EIF2AK4, EIF2B1, EIF2B2, EIF2B3, EIF2B4, EIF2B5, EIF2D, EIF2S1, EIF2S2, EIF2S3, EIF3A, EIF3B, EIF3D, EIF3E, EIF3F, EIF3G, EIF3H, EIF3I, EIF3J, EIF3J-DT, EIF3K, EIF3L, EIF3M,
EIF4A1, EIF4A2, EIF4A3, EIF4B, EIF4E, EIF4E2, EIF4E3, EIF4EBP1, EIF4EBP3, EIF4ENIF1, EIF4G1, EIF4G2, EIF4G3, EIF4H, EIF5, EIF5A, EIF5A2, EIF5B, EIF6, EIPR1, ELAC1, ELAC2, ELANE, ELAPOR1, ELAPOR2,
ELAVL1, ELAVL2, ELAVL3, ELAVL4, ELF1, ELF2, ELF3, ELF5, ELFN1-AS1, ELFN2, ELK1, ELK2AP, ELK3, ELK4, ELL, ELL2, ELL3, ELMO1, ELMO2, ELMOD1, ELMOD3, ELN, ELN-AS1, ELOA, ELOA-AS1,
ELOB, ELOBP4, ELOC, ELOF1, ELOVL1, ELOVL2, ELOVL2-AS1, ELOVL3, ELOVL4, ELOVL5, ELOVL6, ELOVL7, ELP1, ELP2, ELP3, ELP4, ELP5, ELP6, EMB, EMBP1, EMC1, EMC1-AS1, EMC10, EMC2, EMC3,
EMC4, EMC6, EMC7, EMC8, EMC9, EMCN, EMD, EME1, EME2, EMG1, EMG1-1, EMILIN1, EML1, EML2, EML2-AS1, EML3, EML4, EML5, EML6, EMP1, EMP2, EMP3, EMSY, EMSY-DT, EMX2,
EN1, ENAH, ENAM, ENC1, ENDOD1, ENDOG, ENDOV, ENG, ENGASE, ENHO, ENKD1, ENKUR, ENO1, ENO1-AS1, ENO2, ENO3, ENO4, ENOPH1, ENOSF1, ENOX2, ENPEP, ENPP1, ENPP2, ENPP3, ENPP5,
ENPP7P9, ENSA, ENSG00000004866, ENSG00000064489, ENSG00000100101, ENSG00000103472, ENSG00000105793, ENSG00000105889, ENSG00000106540, ENSG00000111780, ENSG00000111850, ENSG00000114374, ENSG00000115239, ENSG00000116957, ENSG00000119812, ENSG00000120341, ENSG00000120709, ENSG00000124224, ENSG00000124593, ENSG00000125695, ENSG00000126861, ENSG00000130703, ENSG00000132204, ENSG00000133808, ENSG00000133961,
ENSG00000137843, ENSG00000139323, ENSG00000140650, ENSG00000141858, ENSG00000141979, ENSG00000142539, ENSG00000144455, ENSG00000144785, ENSG00000145075, ENSG00000145391, ENSG00000145979, ENSG00000146147, ENSG00000148362, ENSG00000149557, ENSG00000150526, ENSG00000151067, ENSG00000151327, ENSG00000156273, ENSG00000157306, ENSG00000158169, ENSG00000158747, ENSG00000159216, ENSG00000159239, ENSG00000159712, ENSG00000162840,
ENSG00000163156, ENSG00000163602, ENSG00000164053, ENSG00000164393, ENSG00000166272, ENSG00000166848, ENSG00000167774, ENSG00000167807, ENSG00000168852, ENSG00000169084, ENSG00000169093, ENSG00000170919, ENSG00000171570, ENSG00000171714, ENSG00000172014, ENSG00000172186, ENSG00000174680, ENSG00000174840, ENSG00000175170, ENSG00000175604, ENSG00000175841, ENSG00000176124, ENSG00000176222, ENSG00000176654, ENSG00000176700
